Cell type: Basophil, Blood
Species: Mus musculus
Database: CellMarker 2.0
Cell Ontology: CL:0000767
Papers: CD41 is a reliable identification and activation marker for murine basophils in the steady state and during helminth and malarial infections. European journal of immunology 2014 (PMID 24610714) | The Basophil-specific Protease mMCP-8 Provokes an Inflammatory Response in the Skin with Microvascular Hyperpermeability and Leukocyte Infiltration. The Journal of biological chemistry 2016 (PMID 27932459) | Putative cell type discovery from single-cell gene expression data. Nature methods 2020 (PMID 32424270)
Tissue: Blood
Condition: normal

Marker genes (7):
- Alox5 (arachidonate 5-lipoxygenase): experiment (PMID 32424270)
- Fc-epsilon RI-alpha: experiment (PMID 24610714)
- Itga2 (integrin alpha 2): experiment (PMID 24610714)
- Lmo4 (LIM domain only 4): experiment (PMID 32424270)
- Mcpt8 (mast cell protease 8): experiment (PMID 27932459)
- Ms4a2 (membrane-spanning 4-domains, subfamily A, member 2): experiment (PMID 32424270)
- Ptprc (protein tyrosine phosphatase receptor type C): experiment (PMID 24610714)
